TG(14:0/20:2n6/20:2n6)
Homo sapiens, Harmonizome dataset HMDB Metabolites of Enzymes

Link: http://www.hmdb.ca/metabolites/HMDB42588
Set type: metabolite
Association: protein-metabolite associations by manual literature curation
Measurement: association by literature curation

Genes (34):
- CETP (cholesteryl ester transfer protein)
- MOGAT3 (monoacylglycerol O-acyltransferase 3)
- APOB (apolipoprotein B)
- APOA1 (apolipoprotein A1)
- CPT2 (carnitine palmitoyltransferase 2)
- LIPF (lipase F, gastric type)
- LIPG (lipase G, endothelial type)
- PLB1 (phospholipase B1)
- MTTP (microsomal triglyceride transfer protein)
- CES1 (carboxylesterase 1)
- MOGAT2 (monoacylglycerol O-acyltransferase 2)
- PNLIPRP1 (pancreatic lipase related protein 1)
- SLC27A1 (solute carrier family 27 member 1)
- CPT1B (carnitine palmitoyltransferase 1B)
- LPL (lipoprotein lipase)
- PNPLA3 (patatin like domain 3, 1-acylglycerol-3-phosphate O-acyltransferase)
- DGAT2 (diacylglycerol O-acyltransferase 2)
- PNPLA4 (patatin like domain 4, phospholipase and triacylglycerol lipase)
- CPT1A (carnitine palmitoyltransferase 1A)
- LIPE (lipase E, hormone sensitive type)
- LIPA (lipase A, lysosomal acid type)
- APOE (apolipoprotein E)
- MOGAT1 (monoacylglycerol O-acyltransferase 1)
- PNLIP (pancreatic lipase)
- DGAT1 (diacylglycerol O-acyltransferase 1)
- LIPC (lipase C, hepatic type)
- APOC3 (apolipoprotein C3)
- CEL (carboxyl ester lipase)
- CD36 (CD36 molecule (CD36 blood group))
- P4HB (prolyl 4-hydroxylase subunit beta)
- APOA4 (apolipoprotein A4)
- MGLL (monoglyceride lipase)
- APOA5 (apolipoprotein A5)
- PNLIPRP2 (pancreatic lipase related protein 2 (gene/pseudogene))
